connective tissue replacement involved in inflammatory response wound healing
Homo sapiens, Gene Ontology annotations

The series of events leading to growth of connective tissue when loss of tissues that are incapable of regeneration occurs, or when fibrinous exudate cannot be adequately cleared, as part of an inflammatory response.

Identifier: GO:0002248
Parent terms: is a connective tissue replacement; part of wound healing involved in inflammatory response
Aspect: biological process
Evidence codes: IDA direct assay; IEA electronic annotation; ISS sequence or structural similarity; TAS traceable author statement

Genes annotated directly (3):
- TGFB1 (transforming growth factor beta 1): involved in, TAS PMID:9639571
- F2R (coagulation factor II thrombin receptor): involved in, IDA PMID:9639571
- HIF1A (hypoxia inducible factor 1 subunit alpha): involved in, IEA; ISS PMID:18037992
